Organism: Homo sapiens
Source: Harmonizome dataset GeneSigDB Published Gene Signatures
Set type: PubMedID
Association: gene-PubMedID associations by PubMedID of publication reporting gene signature
Measurement: association by data aggregation

Genes (26):
- LOX (lysyl oxidase)
- THBS1 (thrombospondin 1)
- HIF1A (hypoxia inducible factor 1 subunit alpha)
- PGF (placental growth factor)
- ITGA5 (integrin subunit alpha 5)
- ENO1 (enolase 1)
- IGFBP3 (insulin like growth factor binding protein 3)
- TXN (thioredoxin)
- SERPINE1 (serpin family E member 1)
- ADM (adrenomedullin)
- ANXA5 (annexin A5)
- BNIP3L (BCL2 interacting protein 3 like)
- LDHB (lactate dehydrogenase B)
- TGFBI (transforming growth factor beta induced)
- SLC2A3 (solute carrier family 2 member 3)
- PLOD2 (procollagen-lysine,2-oxoglutarate 5-dioxygenase 2)
- PGK1 (phosphoglycerate kinase 1)
- ANXA1 (annexin A1)
- TGFB3 (transforming growth factor beta 3)
- VEGFC (vascular endothelial growth factor C)
- INS-IGF2 (INS-IGF2 readthrough)
- ANGPT2 (angiopoietin 2)
- SERPINE2 (serpin family E member 2)
- CD99 (CD99 molecule (Xg blood group))
- VIM (vimentin)
- COL5A1 (collagen type V alpha 1 chain)

Gene list: 15994966-Table2
Study: PMID:15994966
Link: http://genesigdb.org/genesigdb/signaturedetail.jsp?signatureId=15994966-Table2
